OR9Q2 (Homo sapiens): relations recorded in curated interaction databases

OR9Q2 interacts with MYH9 (IntAct/BioGRID) [PMID 30021884].